Organism: Rattus norvegicus
Source: Rat Genome Database Pathway Ontology annotations
Evidence codes: ISO sequence orthology

Genes annotated directly (6):
- Fas (Fas cell surface death receptor): ISO PMID:22419868
- Tlr4 (toll-like receptor 4): ISO PMID:23803652
- Bax (BCL2 associated X, apoptosis regulator): ISO PMID:22419868; ISO PMID:22614867
- Casp8 (caspase 8): ISO PMID:22419868
- Casp3 (caspase 3): ISO PMID:22419868; ISO PMID:22614867
- Tp53 (tumor protein p53): ISO PMID:22614867

Pathway: titanium dioxide nanoparticle response pathway
A pathway triggered by exposure to titanium dioxide nanoparticle (nano-TiO2). Nano-TiO2 has a broad range of applications but studies indicate that under conditions of long and high dose exposure, it can exert cytotoxic and genotoxic effects. Nano-TiO2 has been shown to induce inflammation, oxidative stress and MAP kinase activity.
Identifier: PW:0001437
Synonyms: nano-TiO2 response pathway
Parent terms: is a nanomaterial response pathway
